U2-type post-mRNA release spliceosomal complex
Bos taurus, Gene Ontology annotations

A spliceosomal complex that is formed following the release of the spliced product from the post-spliceosomal complex and contains the excised intron and the U2, U5 and U6 snRNPs.

Identifier: GO:0071008
Synonyms: major post-mRNA release spliceosomal complex; U2/U5/U6 snRNP complex; U2/U5/U6 tri-snRNP complex
Parent terms: is a U2-type spliceosomal complex; is a post-mRNA release spliceosomal complex
Aspect: cellular component
Evidence codes: IBA biological aspect of ancestor; IEA electronic annotation; ISS sequence or structural similarity

Genes annotated directly (1):
- TFIP11 (tuftelin interacting protein 11): part of, IBA; IEA; ISS
